# npBAF complex

Organism: Bos taurus
Source: Gene Ontology annotations
Aspect: cellular component
Evidence codes: IBA biological aspect of ancestor; IEA electronic annotation; ISS sequence or structural similarity

A SWI/SNF-type complex that is found in neural stem or progenitor cells, and in human contains actin and proteins encoded by the ARID1A/BAF250A or ARID1B/BAF250B, SMARCD1/BAF60A, SMARCD3/BAF60C, SMARCA2/BRM/BAF190B, SMARCA4/BRG1/BAF190A, SMARCB1/BAF47, SMARCC1/BAF155, SMARCE1/BAF57, SMARCC2/BAF170, PHF10/BAF45A, ACTL6A/BAF53A genes. The npBAF complex is essential for the self-renewal/proliferative capacity of the multipotent neural stem cells.

Genes annotated directly (8):
- ACTL6A (actin like 6A): part of, IEA
- PHF10 (PHD finger protein 10): part of, IEA; ISS
- SMARCA4 (SWI/SNF related, matrix associated, actin dependent regulator of chromatin, subfamily a, member 4): part of, IEA; ISS
- SMARCB1 (SWI/SNF related, matrix associated, actin dependent regulator of chromatin, subfamily b, member 1): part of, ISS; IBA; IEA
- SMARCC1 (SWI/SNF related, matrix associated, actin dependent regulator of chromatin subfamily c member 1): part of, IBA; IEA
- SMARCC2 (SWI/SNF related, matrix associated, actin dependent regulator of chromatin subfamily c member 2): part of, IEA
- SMARCD1 (SWI/SNF related, matrix associated, actin dependent regulator of chromatin, subfamily d, member 1): part of, IEA; ISS
- SMARCD3 (SWI/SNF related, matrix associated, actin dependent regulator of chromatin, subfamily d, member 3): part of, IEA

Identifier: GO:0071564
Parent terms: is a SWI/SNF superfamily-type complex
